fibrillar center
Mus musculus, Gene Ontology annotations

A structure found most metazoan nucleoli, but not usually found in lower eukaryotes; surrounded by the dense fibrillar component; the zone of transcription from multiple copies of the pre-rRNA genes is in the border region between these two structures.

Identifier: GO:0001650
Synonyms: fibrillar centre
Parent terms: is a cellular anatomical structure; part of nucleolus
Aspect: cellular component
Evidence codes: IBA biological aspect of ancestor; IDA direct assay; IEA electronic annotation; ISO sequence orthology; ISS sequence or structural similarity

Genes annotated directly (3):
- Top1 (topoisomerase (DNA) I): located in, ISO; IEA
- Eif3l (eukaryotic translation initiation factor 3, subunit L): located in, IDA PMID:11592397
- Taf1c (TATA-box binding protein associated factor, RNA polymerase I, C): is active in, IBA | located in, IEA; ISO

Genes annotated directly: located in, ISO (105):
Acaca Ager Ankrd1 Apex2 Arhgap32 Atp5mj Bcl9l Bnc2 Btbd10 Camk4 Casp7 Cc2d1a Ccr2 Cd2ap Cd2bp2 Cntnap5a Cntnap5b Cntnap5c Coil Crx Dab2 Dclre1a Ddx46 Depdc1a Dusp11
E2f5 Eef1d Ezr Fam111a Fblim1 Fhit Gon4l Gtf3c3 Herc4 Ift54 Imp4 Ip6k2 Jazf1 Kdm5d Kif7 Kit Klf6 Kmt5b Lbr Lipa Malt1 Map3k14 Mbd6 Mllt1 Mri1
Mrpl23 Mtdh Nedd1 Nfic Nolc1 Nrip1 Nucleolin Nufip1 Orc6 Otp Pafah1b2 Parp1 Pex14 Polr1g Polr2k Prmt7 Rai14 Rerg Rpain Rpl21 Rpp38 Rps6ka6 Rreb1 Rsad2 Selenbp1
Selenbp2 Sirt1 Smarca4 Snai1 Snrpb2 Spata2 Specc1 Stag2 Stn1 Sumo1 Syne2 Taf4b Tcof1 Terf1 Thap1 Timm13 Timm44 Trerf1 Trim27 Ttc8 Ttf1 Txnrd1 Ubd Ube2i Ubtf
Urb1 Uso1 Zfp112 Zfp174 Znrf2

Genes annotated directly: located in, IEA; ISO (70):
- Aff4 (AF4/FMR2 family, member 4)
- Akna (AT-hook transcription factor)
- Atf6 (activating transcription factor 6)
- Casp6 (caspase 6)
- Cdca7l (cell division cycle associated 7 like)
- Cdk7 (cyclin dependent kinase 7)
- Cemip (cell migration inducing protein, hyaluronan binding)
- Chchd1 (coiled-coil-helix-coiled-coil-helix domain containing 1)
- Csnk2b (casein kinase 2, beta polypeptide)
- Dcaf1 (DDB1 and CUL4 associated factor 1)
- Deaf1 (DEAF1, transcription factor)
- Dkc1 (dyskeratosis congenita 1, dyskerin)
- Dsn1 (DSN1 homolog, MIS12 kinetochore complex component)
- En2 (engrailed 2)
- Esrra (estrogen related receptor, alpha)
- Exosc8 (exosome component 8)
- Fbl (fibrillarin)
- Fbll1 (fibrillarin-like 1)
- Fkbp6 (FK506 binding protein 6)
- Foxa1 (forkhead box A1)
- Foxj2 (forkhead box J2)
- Gar1 (GAR1 ribonucleoprotein)
- Heatr1 (HEAT repeat containing 1)
- Hoxb5 (homeobox B5)
- Ino80c (INO80 complex subunit C)
- Ip6k1 (inositol hexaphosphate kinase 1)
- Kdm4a (lysine (K)-specific demethylase 4A)
- Leo1 (Leo1, Paf1/RNA polymerase II complex component)
- Mettl5 (methyltransferase 5, N6-adenosine)
- Mus81 (MUS81 structure-specific endonuclease subunit)
- Nfib (nuclear factor I/B)
- Nfkbie (nuclear factor of kappa light polypeptide gene enhancer in B cells inhibitor, epsilon)
- Nhej1 (non-homologous end joining factor 1)
- Nono (non-POU-domain-containing, octamer binding protein)
- Nop56 (NOP56 ribonucleoprotein)
- Nop58 (NOP58 ribonucleoprotein)
- Nr4a1 (nuclear receptor subfamily 4, group A, member 1)
- Nuak1 (NUAK family, SNF1-like kinase, 1)
- Paf1 (Paf1, RNA polymerase II complex component)
- Pak6 (p21 (RAC1) activated kinase 6)
- Plrg1 (pleiotropic regulator 1)
- Polr1a (polymerase (RNA) I polypeptide A)
- Polr1b (polymerase (RNA) I polypeptide B)
- Polr1c (polymerase (RNA) I polypeptide C)
- Polr1e (polymerase (RNA) I polypeptide E)
- Polr1f (RNA polymerase I subunit F)
- Polr1h (RNA polymerase I subunit H)
- Polr2f (polymerase (RNA) II (DNA directed) polypeptide F)
- Ppara (peroxisome proliferator activated receptor alpha)
- Pspc1 (paraspeckle protein 1)
- Rae1 (ribonucleic acid export 1)
- Rgs22 (regulator of G-protein signalling 22)
- Rnmt (RNA (guanine-7-) methyltransferase)
- Sap30l (SAP30-like)
- Sesn1 (sestrin 1)
- Smad7 (SMAD family member 7)
- Smarca5 (SNF2 related chromatin remodeling ATPase 5)
- Smarcb1 (SWI/SNF related BAF chromatin remodeling complex subunit B1)
- Smug1 (single-strand selective monofunctional uracil DNA glycosylase)
- Stox1 (storkhead box 1)
- Tax1bp3 (Tax1 (human T cell leukemia virus type I) binding protein 3)
- Thyn1 (thymocyte nuclear protein 1)
- Tiam2 (T cell lymphoma invasion and metastasis 2)
- Traf4 (TNF receptor associated factor 4)
- Trim41 (tripartite motif-containing 41)
- Ube2n (ubiquitin-conjugating enzyme E2N)
- Usp44 (ubiquitin specific peptidase 44)
- Wdr33 (WD repeat domain 33)
- Yy1 (YY1 transcription factor)
- Zfp385b (zinc finger protein 385B)

Genes annotated directly: located in, ISS; IEA; ISO (4):
Nop53, Utp15, Utp4, Wdr43
